# NR5A2 (nuclear receptor subfamily 5 group A member 2)

Organism: Homo sapiens
Source: ChEA3 tissue library, circulatory
Content: genes co-expressed with the factor in samples of this tissue

Co-expressed genes (300):
LRRC8B, RASSF2, TM4SF18, PRKX, ITPRID2, YPEL2, IPO11, ARHGAP18, CPPED1, LRRC8C, HECW2, CYRIA, SMAD1, SLC35F2, PCDH12, CAV1, GAS2L3, ITPKB, KIAA1671, FAM124B, SWAP70, MGAT4A, LRRC70, CARD8, DACH1,
DYSF, FRMD4B, TACC1, NES, PTP4A2P2, GABPB1, FNBP1L, FRMD5, EHD4, AFAP1L1, MYCT1, ST6GALNAC3, TNFSF4, DOCK4, SHROOM4, MECOM, FAM89A, ARHGAP19, ZDHHC13, RP11-47A17.2, BMX, AGPAT5, ZNF22, PLEKHG1, ASB9,
KDR, MYO5C, SCHIP1, PPP1R16B, RGS3, NRAS, CDYL2, CTNNB1, CASP6, CPNE2, DUSP18, ECSCR, GFOD2, USP31, L3MBTL3, LBR, SPRING1, TAF8, SNRK, HAUS2, SHE, OSTF1, KIAA0040, N4BP3, PECAM1,
ARG2, MAT2B, TRMT2B, TM4SF1, FMNL3, CDCA7L, BCL6B, CASP10, PRKCH, TAL1, KIT, MTND5P11, RNF144B, CHD7, PLEKHA8, CD93, RBMX, SUV39H2, CDKAL1, PRXL2A, GIMAP6, TIPE1, RIN2, PPP2R1B, PHF6,
FIGNL1, GATC, PDE4B, HTR1B, ERG, GLCE, VASH1, SNAP23, TBCCD1, RPS6KA3, PALMD, SINHCAF, ZBTB18, F11R, RP11-345P4.6, ATF6, CHEK1, PCDH19, CSNK2A2, NLK, CLDN7, EIF2B2, ESCO2, ANKRD40, SLC4A8,
PIR, SCN10A, SPC24, FDPS, RAB15, RNF144A, MERTK, FUT1, SERPINB9, KNTC1, ARRB1, SULT1C4, MAML3, MRPS16, NOD1, RTL10, PRKAR2A, DCUN1D3, DOCK9, PALD1, GARRE1, KLHL4, ZNF702P, TMSB15B, EEF2K,
BLOC1S5-TXNDC5, DEPP1, KNL1, CYB5B, DLL4, ERC2, MAPRE2, PLD1, KIF20A, TMEM154, TCF4, UNC13B, RNF19A, RDX, CHRNA1, GTF2E1, ABL2, TDP1, STYK1, THBS1, RPL7L1, ATG4A, ARHGEF28, CYP2AC1P, NUDT19P5,
SASH1, IPO9, FZD4, IGF2BP3, TTLL5, CUBNP2, GFOD1, GIMAP2, CALHM4, RAB3D, INPP5D, PDCL, ANXA3, GPRASP3, ZNF286A, PPP2R2A, GIPC2, KIF14, STK32B, PTK2, GINS1, PHF19, TGFBRAP1, CRYBG1, PGF,
PARPBP, THSD7A, TRIM59, TP53INP1, SLAIN1, RINL, THRAP3, EFNB2, BCL10, MAST4, FGD5, PSORS1C1, ARPP19, CWF19L1, SRGAP2, PLA2G3, NAA30, USHBP1, PBRM1, BORCS7-ASMT, CCNJ, TBC1D4, EXOC6, UVRAG, PPM1F,
LYPLA1, NLGN1, KRTAP19-2, FAR2, MEF2C, JAM3, BLOC1S5, CLEC1A, PTPRE, ARHGAP31, MTUS1, STX6, EPHX4, KSR2, MAP2K6, CASP2, UIMC1, RP11-423F24.3, RP11-322E11.6, SNCAIP, CIDEA, NOTCH4, IRGQ, USP6NL, GAL,
HCLS1, ADAM17, PRKAR2B, IQGAP3, RBBP4, HMGB3, GPBP1L1, ORC2, TPP2, RFLNB, HELLS, DDX52, RP11-358N4.6, PDGFB, CDC42BPA, MPZL2, HIP1R, CCNE2, PGM2L1, MAP3K3, GRAP, NUP50, BEX4, PCLAF, PUS7,
MFNG, FLNB, PGM2, MTMR12, PRND, BEND7, SANBR, STEAP1B, PSMD4P1, CD34, CD109, ANKRD46, TNPO1, SPTLC2, SLFN12, CXADR, WDR76, ITGA6, CDC42, PUDP, TTI2, ANO2, ARFGEF3, UTRN, MRPL30
